Organism: Homo sapiens
Source: ChEA3 tissue library, other lower GI
Content: genes co-expressed with the factor in samples of this tissue

Co-expressed genes (300):
SEPTIN10 RANBP9 RNF38 SLC71A1 PPP3CB CLIC4 PPP3R1 GSK3B RAB12 WDR26 ZBTB21 ATAD1 LRCH2 BPNT2 POLR2M ZXDB ZBTB2 ADAM17 PIGK WDR47 RAB23 ZMYND11 AIDA WDFY1 ZKSCAN8
PAK2 DESI2 SEL1L TWSG1 TNKS2 MTMR6 DIPK1A RNF11 MMGT1 MTMR2 ZNF25 SOCS5 PTPN11 ADAM9 SERINC3 SLC71A2 CUL4B UBQLN1 UBE2G1 RHOQ YWHAG VAMP7 DCTN4 TMEM47 ITGB1
PRKAR1A YWHAQ SLC36A4 MEX3C FOXJ2 BTBD1 TRPC1 WAC FAM8A1 C5orf22 RNF139 C5orf15 EOGT USO1 RBMS1 UBQLN2 UBE2D3 CCDC50 SPIRE1 QKI EFR3A RB1 MEF2A FAM171B GSPT1
LRP11 PJA2 CACNA2D1 RAB10 ZNF449 MBTPS2 GNAQ SERINC1 RECK ZFAND5 FBXO11 MAPK8 RP11-598P20.3 PPP1R8 PAIP1 ITGAV TEAD1 KLHL9 CSGALNACT2 FGF2 ZC3H7A C6orf120 TRAK2 CDC50A ZFP91
RAB5A MOSPD2 FAM20B PABIR1 WWTR1 ZBTB33 GABPA SS18 KCTD9 MINAR1 CDV3 DPP8 FKTN DDR2 STRN SLC22A15 KIFBP CSRNP2 ELOVL5 CAMSAP2 FRS2 JADE3 EFCAB14 TMEM263 ATP6V1C1
PTPN12 SLC7A6 TMED2 FHIP2A RARS2 ASAP2 LANCL1 MDFIC TAB2 NEMP1 PRKCI NMD3 SPATA31H1 MARCHF5 ATP6AP2 NEK7 CLDND1 SEPTIN2 MAP3K7 RYK SPART ADAM10 G3BP2 PDCD6IP NR1D2
FBXL3 TMED7 RFX7 TBC1D23 GNA13 FEM1B SLC49A4 SNTB1 MORF4L2 RRM2B SLC25A46 AZI2 ETV3 BMPR2 RAB6A COG6 PRMT6 PKD2 SLAIN2 PYURF PHTF2 BNIP2 PRRC1 UBE2J1 PLSCR4
UBTD2 KLF10 HS2ST1 FRMD6 IPO7 SGPP1 PTPN21 AFF4 UBE2D1 DCUN1D4 DDX3X ABCE1 TIPARP CLIP4 RECQL ARL1 SGCB SLC9D1 LYSMD3 PPP2R5E XPOT GINM1 RIMOC1 HSPA13 PRKAA1
TOR1AIP1 FBXO30 SLC19A2 ZMPSTE24 ARL8B KPNA4 ARMCX3 TMX3 CHIC1 CBFB AKT3 GTF3C4 YWHAZ HCFC2 NDFIP1 PRDM10 NRAS CAPZA1 MANEA UBE4A PURB RNF146 TBCEL KPNA1 CPNE3
TBC1D9 UBP1 BICRAL ZNF697 EPM2AIP1 TNPO1 BMI1 PITPNB CDK19 FOXJ3 RBM18 CTD-2010I16.1 ZFP28 KATNAL1 PPP1CB SAMD4A C21orf140 NAP1L5 SLC30A6 ATMIN OSBPL11 CCNJ PTGR3 SLC38A2 ZHX1
ALKBH8 ACTR3 SDCBP POGLUT3 EIF4G2 CGGBP1 TMEM87B UBLCP1 NSF RBBP9 MBNL2 RALGAPB TRMT1L PRKACB SMIM13 RNF145 CEP120 RAP1A UBA3 TAF9B ANKRD13C MAP4K5 GNPDA2 UST CDC23
HAUS6 CUL3 SEC24B JMY VAMP3 PAFAH1B1 STRAP RAB11FIP2 BICC1 ANKRD28 ZBTB6 HOXD4 KLHL42 CCDC85A SH3GLB1 CALM2P2 FBXO28 FBXL17 PICALM ZNF146 TMED8 LRRC8C SAR1A ELOVL4 RASA1

Transcription factor: KLF11 (KLF transcription factor 11)
